KU63794
Homo sapiens, DSigDB

Evidence: kinase inhibitor profiling, LINCS panel

Targets (3):
- MTOR (mechanistic target of rapamycin kinase): 0.0% of control activity at 10uM
- PIK3CA (phosphatidylinositol-4,5-bisphosphate 3-kinase catalytic subunit alpha): 2.8% of control activity at 10uM; 0.0% of control activity at 10uM; 2.5% of control activity at 10uM; 3.2% of control activity at 10uM
- PIK3CD (phosphatidylinositol-4,5-bisphosphate 3-kinase catalytic subunit delta): 1.0% of control activity at 10uM
